# hormone receptor binding

Organism: Homo sapiens
Source: Harmonizome dataset GO Molecular Function Annotations 2025
Set type: molecular function
Association: gene-molecular function associations from curated gene annotations
Measurement: association by literature curation

Interacting selectively and non-covalently with a receptor for hormones. (Gene Ontology, GO_0051427)

Genes (20):
ADCYAP1 CPAMD8 CSH1 CSH2 CSHL1 GH1 GH2 GHRH JAK1 JAK2 JAK3 LEP NPPA NPPB NPPC PTHLH PTRH2 RIPK2 SOCS2 TYK2

Link: http://amigo.geneontology.org/amigo/term/GO:0051427
